microRNA set: Frontotemporal Lobar Degeneration
Species: Homo sapiens
Database: miEAA, HMDD precursor

microRNAs (6):
- hsa-mir-516a-1
- hsa-mir-516a-2
- hsa-mir-548b
- hsa-mir-548c
- hsa-mir-571
- hsa-mir-922
